MAP7D1
Homo sapiens, miEAA, NPInter mature

microRNAs (78):
- hsa-miR-100-5p
- hsa-miR-101-3p
- hsa-miR-1275
- hsa-miR-130a-3p
- hsa-miR-1323
- hsa-miR-135b-3p
- hsa-miR-139-3p
- hsa-miR-143-3p
- hsa-miR-144-3p
- hsa-miR-149-3p
- hsa-miR-16-1-3p
- hsa-miR-181b-3p
- hsa-miR-185-3p
- hsa-miR-186-3p
- hsa-miR-18a-3p
- hsa-miR-18b-3p
- hsa-miR-190b-5p
- hsa-miR-1915-3p
- hsa-miR-1976
- hsa-miR-202-3p
- hsa-miR-214-5p
- hsa-miR-2355-5p
- hsa-miR-23a-3p
- hsa-miR-23b-3p
- hsa-miR-23c
- hsa-miR-28-3p
- hsa-miR-299-3p
- hsa-miR-3121-3p
- hsa-miR-3125
- hsa-miR-3126-3p
- hsa-miR-3130-3p
- hsa-miR-3139
- hsa-miR-3150a-3p
- hsa-miR-3154
- hsa-miR-3171
- hsa-miR-3175
- hsa-miR-3184-3p
- hsa-miR-3184-5p
- hsa-miR-320b
- hsa-miR-328-3p
- hsa-miR-335-3p
- hsa-miR-346
- hsa-miR-361-3p
- hsa-miR-412-3p
- hsa-miR-423-3p
- hsa-miR-423-5p
- hsa-miR-4270
- hsa-miR-4288
- hsa-miR-4294
- hsa-miR-4303
- hsa-miR-4306
- hsa-miR-4311
- hsa-miR-4458
- hsa-miR-4644
- hsa-miR-4735-3p
- hsa-miR-485-3p
- hsa-miR-486-3p
- hsa-miR-493-5p
- hsa-miR-548d-3p
- hsa-miR-548o-3p
- hsa-miR-548x-3p
- hsa-miR-551b-3p
- hsa-miR-552-3p
- hsa-miR-570-3p
- hsa-miR-582-3p
- hsa-miR-615-3p
- hsa-miR-622
- hsa-miR-632
- hsa-miR-654-3p
- hsa-miR-665
- hsa-miR-6884-5p
- hsa-miR-7-2-3p
- hsa-miR-708-3p
- hsa-miR-711
- hsa-miR-764
- hsa-miR-9-5p
- hsa-miR-922
- hsa-miR-939-5p
